Organism: Homo sapiens
Source: miEAA, NPInter mature

microRNAs (43):
hsa-miR-517c-3p hsa-miR-1908-5p hsa-miR-130a-3p hsa-miR-186-3p hsa-miR-221-3p hsa-miR-4317 hsa-miR-520h hsa-miR-3154 hsa-miR-520g-3p hsa-miR-19b-1-5p hsa-miR-1915-3p hsa-miR-19a-3p hsa-miR-3123 hsa-miR-130b-3p hsa-miR-454-3p hsa-miR-301a-3p hsa-miR-4307 hsa-miR-3145-3p hsa-miR-3179 hsa-miR-524-3p hsa-miR-137-3p hsa-miR-517-5p hsa-miR-3176 hsa-miR-4295 hsa-miR-527
hsa-miR-33a-3p hsa-miR-4308 hsa-miR-3141 hsa-miR-517b-3p hsa-miR-520d-3p hsa-miR-2861 hsa-miR-4282 hsa-miR-296-3p hsa-miR-518a-3p hsa-miR-10a-3p hsa-miR-615-3p hsa-miR-877-3p hsa-miR-663a hsa-miR-301b-3p hsa-miR-3202 hsa-miR-149-3p hsa-miR-505-3p hsa-miR-1324

microRNA set: DBN1
